ZNF442 (zinc finger protein 442)
Homo sapiens, ChEA3 tissue library, innate immunity

Content: genes co-expressed with the factor in samples of this tissue

Co-expressed genes (300):
SAG, PGM5P2, ZNF829, FAM221A, METTL21A, RP11-111M22.2, RPS6KA5, CA5A, MYLK3, SCRG1, NEK5, AC008914.1, SPINK9, CYP3A5, GCNT3, CMB9-22P13.1, KCNJ6, HNRNPA1P54, TMPRSS4, PPIAL4G, CRPPA, MCF2L2, ZBTB8B, PGBD4, AC073065.3,
CHST12, DEPDC4, HLA-V, RP11-578F21.4, ZNF665, FAM107A, NOS1, NAP1L6P, PLPP2, MYO15A, SMAD2, PKD1L2, PLA2R1, ZNF26, CIBAR1P2, NPFFR1, TRIM73, PCDHB1, GSTO2, ZNF280B, ZNF835, MAB21L3, TCF23, RIC8B, FBXL18,
KLK2, AC074141.3, METTL8, CFAP92, EFCAB5, WDR31, SLC35G5, CFAP69, TMEM144, ASB3, MROH7, EFCAB11, ZC3H8, CNKSR3, ALG14, RP5-994D16.11, ZBTB8A, ZNF527, BTBD9, RP11-484L7.1, GSDMB, WFDC1, KIF6, KLRD1, POU2AF1,
RHD, GEMIN6, GPLD1, PRSS27, LRRC2, SPP2, FAM228B, EFCAB12, ONECUT3, ETFBKMT, ADAM32, WTIP, ZNF891, RP11-307A17.2, REXO1L1P, KCNH5, ANXA8L1, TRIM72, CATSPERG, KRT26, CRX, KIR3DX1, STAP2, TYRO3, MRPS23,
ZNF426, DCD, RBM22P2, CHST6, SPIRE2, TOGARAM2, C2orf81, ADAMTSL3, EXPH5, GJD2, CFAP74, DAND5, RP11-229P13.2, CLDN4, USP8, SACK1F, RASEF, FUT2, COL28A1, CPEB1, DNAH2, TAF8, HOXB13, ACSBG1, PDE11A,
OR9Q1, RAD54L2, PDE10A, MMS22L, MS4A2, ZNF546, LRCH3, SULT1B1, AC008132.13, AC156455.2, FRK, CEP41, MLANA, SLC35E3, LIPH, POTEC, C6orf132, ZNF788P, MGAT4C, SLC35A3, MINAR2, RP11-93O17.2, ZNF383, ZNF585B, CCDC122,
CYP4F8, ANKS4B, GDPGP1, MANSC1, C4orf36, SIX3, AGBL4, ATAD3C, NAALADL2, SCN2B, HTN1, GOLGA6L2, ABO, SLC15A1, FBXO15, ZBTB25, SLC4A5, CFAP221, ZNF774, NMD3, TBC1D8B, GRAMD4P3, MECOM, GABPB2, CYB5R5,
FAM90A11, TMTC3, AARD, H4C15, FGF13, HINFP, IRAK1BP1, COL8A1, SCYL3, CFAP97D1, RP11-350O14.18, SLC9A4, TSPAN10, MYCBPAP, SRGAP1, C2CD3, ELAPOR1, CDKL5, TNR, FLRT2, CTD-2062F14.2, GYG2P1, RNFT2, PDE4C, ZNF268,
NOPCHAP1, BPHL, TTLL5, RAET1E, GOLGA6L22, CCNB3P1, TMEM212, ZNF486, PIGB, ZNF66, OPRD1, YAF2, SPATA17, RP11-814E24.1, MTO1, SLFN12L, PLAG1, RP11-38O23.4, RP11-358L22.2, RPAP2, C8orf34, SCLY, ZNF7, MGA, ZNF440,
PIPSL, SLC24A2, CCDC169, CDH19, CCT6B, AC006509.7, SENP5, RP11-451G4.2, Z97634.3, LYPD5, RIMS2, AFG2A, CYP1A2, CFAP54, CYP46A1, DPP6, EML6, SPATA6L, RP1-321E8.5, KCNE4, AL023875.1, ZNF850, KCNG4, POTEM, AP002962.1,
FUT1, HSD17B2, MUCL3, SLC25A16, CCDC144A, USHBP1, CDC27P1, GANC, SLC3A1, CTC-543D15.1, STPG1, FBXO48, SLC13A5, MC2R, POLN, VN2R3P, TFAP4, RP1-43O17.2, LMOD3, ZNF716, HERC2P8, ATP8B3, ARID5B, NAV3, WDR93,
SKINT1L, C15orf40, GTF2IRD2, TRIML2, KLK11, RAD51D, GNRHR2, SRRM4, WDPCP, ZNF397, ZIK1P1, HEPACAM, SLC27A5, FAM241A, GGT6, AC073333.1, PTPN14, LRRC74B, RP11-24B13.2, MARVELD3, RP11-749H20.3, TCF21, ZNF765, FANCD2, AKR1B15
